# tRNA 3'-end processing

Organism: Homo sapiens
Source: Harmonizome dataset GO Biological Process Annotations 2023
Set type: biological process
Association: gene-biological process associations from curated gene annotations
Measurement: association by literature curation

The process in which the 3' end of a pre-tRNA molecule is converted to that of a mature tRNA. (Gene Ontology, GO_0042780)

Genes (7):
- PTCD1 (pentatricopeptide repeat domain 1)
- HSD17B10 (hydroxysteroid 17-beta dehydrogenase 10)
- ELAC1 (elaC ribonuclease Z 1)
- ELAC2 (elaC ribonuclease Z 2)
- SSB (small RNA binding exonuclease protection factor La)
- TRMT10C (tRNA methyltransferase 10C, mitochondrial RNase P subunit)
- TRNT1 (tRNA nucleotidyl transferase 1)

Link: http://amigo.geneontology.org/amigo/term/GO_0042780
